developmental pigmentation
Danio rerio, ZFIN single-gene phenotypes, by affected structure or process

The developmental process that results in the deposition of coloring matter in an organism, tissue or cell.

Identifier: GO:0048066
Parent terms: is a pigmentation
Child terms with annotated genes: pigment metabolic process involved in developmental pigmentation (1); eye pigmentation (21); pigment cell differentiation (38)
Aspect: biological process

Genes whose perturbation gives this phenotype (24):
- atp6ap1b (ATPase H+ transporting accessory protein 1b): (process quality) atp6ap1b<hi112Tg/hi112Tg> ZDB-PUB-991102-1
- bri: (process quality) bri<tj226/tj226> ZDB-PUB-970210-33; (process quality) bri<tm42c/tm42c> ZDB-PUB-970210-33; (process quality) bri<tu269/tu269> ZDB-PUB-970210-33; 1 more
- bst: (process quality) bst<tp223b/tp223b> ZDB-PUB-970210-33
- clx: (process quality) clx<tj244/tj244> ZDB-PUB-970210-33
- copa (coat protein complex I subunit alpha): (disrupted) copa<m456/m456> (AB) ZDB-PUB-041008-8
- copb1 (coat protein complex I subunit beta 1): (disrupted) copb1<tm285/tm285> ZDB-PUB-041008-8
- copb2 (coat protein complex I subunit beta 2): (disrupted) copb2<m341/m341> (AB) ZDB-PUB-041008-8
- dio2 (iodothyronine deiodinase 2): (delayed) WIK + MO1-dio2 ZDB-PUB-080922-20; (disrupted) WIK + MO1-dio2 ZDB-PUB-091023-10; (delayed) WIK + MO2-dio2 ZDB-PUB-080922-20
- edi: (process quality) edi<to255b/to255b> ZDB-PUB-970210-33; (process quality) edi<tl245/tl245> ZDB-PUB-970210-33; (process quality) edi<tc245c/tc245c> ZDB-PUB-970210-33; 3 more
- erbb3b (erb-b2 receptor tyrosine kinase 3b): (arrested) erbb3b<wpr2e2/wpr2e2> ZDB-PUB-080602-12; (arrested) WT + MO1-erbb3b ZDB-PUB-080602-12; (arrested) erbb3b<utr2e1/utr2e1> ZDB-PUB-080602-12
- fet: (process quality) fet<ty107/ty107> ZDB-PUB-970210-33
- kef: (process quality) kef<ta65b/ta65b> ZDB-PUB-970210-33; (process quality) kef<tf229/tf229> ZDB-PUB-970210-33
- mitfa (melanocyte inducing transcription factor a): (disrupted) WT + MO2-mitfa ZDB-PUB-130211-11; (disrupted) WT + MO1-mitfa ZDB-PUB-070711-34
- mycbp2 (MYC binding protein 2): (process quality) mycbp2<th36b/th36b> ZDB-PUB-970210-33; (process quality) mycbp2<ty130b/ty130b> ZDB-PUB-970210-33; (process quality) mycbp2<tg5/tg5> ZDB-PUB-970210-33; 13 more
- nob: (process quality) nob<tt288/tt288> ZDB-PUB-970210-33
- pax7a (paired box 7a): (disrupted) WT + MO1-pax7a ZDB-PUB-080422-3
- qua: (process quality) qua<to241b/to241b> ZDB-PUB-970210-33; (process quality) qua<tc276a/tc276a> ZDB-PUB-970210-33; (process quality) qua<tv46/tv46> ZDB-PUB-970210-33; 3 more
- ric: (process quality) ric<tb212/tb212> ZDB-PUB-970210-33
- tar: (process quality) tar<td9/td9> ZDB-PUB-970210-33
- tig: (disrupted) tig<ta23/ta23> ZDB-PUB-970210-11
- unm_ta53b: (process quality) unm_ta53b<ta53b/ta53b> ZDB-PUB-970210-33
- unm_tn14: (process quality) unm_tn14<tn14/tn14> ZDB-PUB-970210-33
- yob: (process quality) yob<ty44d/ty44d> ZDB-PUB-970210-33; (process quality) yob<tk13/tk13> ZDB-PUB-970210-33; (process quality) yob<tc251/tc251> ZDB-PUB-970210-33
- yoc: (process quality) yoc<tm86/tm86> ZDB-PUB-970210-33

Further genes annotated to more specific terms (52):
- atp6v0ca (ATPase H+ transporting V0 subunit ca)
- atp6v0d1 (ATPase H+ transporting V0 subunit d1)
- atp6v1h (ATPase H+ transporting V1 subunit H)
- bbs4 (Bardet-Biedl syndrome 4)
- blc
- bloc1s1 (biogenesis of lysosomal organelles complex 1 subunit 1)
- bnc2 (basonuclin zinc finger protein 2)
- brk
- cav1 (caveolin 1)
- cdh11 (cadherin 11, type 2, OB-cadherin (osteoblast))
- cdh2 (cadherin 2, type 1, N-cadherin (neuronal))
- chm (CHM Rab escort protein)
- crb2a (crumbs cell polarity complex component 2a)
- csf1ra (colony stimulating factor 1 receptor, a)
- ednrba (endothelin receptor type Ba)
- fad
- foxd3 (forkhead box D3)
- hdac1 (histone deacetylase 1)
- hipk2 (homeodomain interacting protein kinase 2)
- jam3b (junctional adhesion molecule 3b)
- lef1 (lymphoid enhancer binding factor 1)
- leo1 (LEO1 component of Paf1/RNA polymerase II complex)
- lnd
- ltk (leukocyte receptor tyrosine kinase)
- nrarpa (NOTCH regulated ankyrin repeat protein a)
- obscnb (obscurin, cytoskeletal calmodulin and titin-interacting RhoGEF b)
- pals1a (protein associated with LIN7 1, MAGUK p55 family member a)
- pax3a (paired box 3a)
- pdhb (pyruvate dehydrogenase E1 subunit beta)
- pomt2 (protein-O-mannosyltransferase 2)
- prkci (protein kinase C, iota)
- rpl11 (ribosomal protein L11)
- sbl
- sdc4 (syndecan 4)
- sf3b1 (splicing factor 3b, subunit 1)
- slc24a5 (solute carrier family 24 member 5)
- sltn
- smarce1 (SWI/SNF related BAF chromatin remodeling complex subunit E1)
- snord118a
- snord26
- snord44
- tdo
- tfap2a (transcription factor AP-2 alpha)
- trpm7 (transient receptor potential cation channel, subfamily M, member 7)
- tshr (thyroid stimulating hormone receptor)
- tyr (tyrosinase)
- ubxn4 (UBX domain protein 4)
- unm_tc218
- unm_ti201
- unm_to253
- zic2a (zic family member 2 (odd-paired homolog, Drosophila), a)
- zic2b (zic family member 2 (odd-paired homolog, Drosophila) b)
